Organism: Homo sapiens
Source: DIANA-TarBase v9 (part 2 of 2)

Targets supported by HITS-CLIP, continued:
RGS6, RGS7BP, RHBDD1, RHCE, RHOA, RHOBTB2, RIC8B, RIGI, RIMOC1, RIMS2, RIOX1, RLIM, RNF11, RNF115, RNF138, RNF14, RNF144B, RNF145, RNF146, RNF152, RNF157, RNF169, RNF180, RNF19A, RNF19B,
RNF2, RNF20, RNF24, RNF39, RNF4, RNF41, RNF43, RNF44, RNF5, RNF7, ROBO1, ROBO2, ROCK1, ROCK2, RORB, RPA1, RPAP2, RPE, RPGR, RPL14, RPL28, RPL5, RPL8, RPLP1, RPN2,
RPP25, RPRD1A, RPS10-NUDT3, RPS6KA3, RPS6KA4, RPS6KB1, RPS6KC1, RPS8, RRAGC, RRAGD, RRBP1, RRM2, RSF1, RSPH3, RSPO2, RSPO3, RSPRY1, RTF1, RTKN2, RTN1, RUFY1, RUNDC3B, RUNX1T1, RUVBL2, RWDD2A,
RWDD4, RXYLT1, RYR3, S100A1, S1PR2, SAC3D1, SACK1B, SACK1D, SACM1L, SALL2, SAMD12, SAMD8, SAP18, SAP30L, SAR1A, SAV1, SBDS, SC5D, SCAF11, SCAF8, SCARB2, SCARF2, SCCPDH, SCD, SCG2,
SCG3, SCLT1, SCML1, SCN1A, SCN2B, SCN3B, SCRG1, SCRN3, SCYL2, SDC2, SDCBP, SDE2, SEC14L1, SEC16A, SEC24A, SEC24C, SEC31A, SECISBP2, SECISBP2L, SEH1L, SEL1L, SEL1L3, SELENBP1, SELENOO, SEMA3C,
SEMA5A, SEMA6A, SENP1, SENP5, SENP6, SENP7, SEPHS1, SEPSECS, SEPTIN10, SEPTIN7, SERBP1, SERINC1, SERP1, SERPINB9, SERPINE2, SERPINI1, SESN1, SESTD1, SETD1B, SETDB1, SEZ6, SFMBT1, SFMBT2, SFN, SFT2D2,
SFXN1, SFXN5, SGCB, SGK1, SGMS1, SGPP1, SGSM2, SGSM3, SGTB, SH3D19, SH3RF1, SHANK2, SHC3, SHE, SHH, SHISA9, SHKBP1, SHMT2, SHOC2, SHPRH, SHTN1, SIDT2, SIK3, SIKE1, SIM2,
SIN3B, SINHCAF, SIRPA, SIRT4, SIX1, SKI, SKIDA1, SLAIN1, SLAIN2, SLC10A4, SLC12A2, SLC12A4, SLC16A13, SLC16A6, SLC16A7, SLC16A9, SLC17A5, SLC17A6, SLC17A7, SLC18B1, SLC1A3, SLC20A2, SLC22A15, SLC22A3, SLC22A5,
SLC24A2, SLC25A1, SLC25A28, SLC25A39, SLC25A44, SLC25A45, SLC26A11, SLC26A2, SLC2A12, SLC2A13, SLC2A3, SLC30A4, SLC30A6, SLC32A1, SLC33A1, SLC35A3, SLC35B2, SLC35F1, SLC35F3, SLC35G2, SLC35H1, SLC36A4, SLC39A9, SLC40A1, SLC45A4,
SLC4A10, SLC4A4, SLC50A1, SLC5A3, SLC66A2, SLC6A1, SLC6A14, SLC6A15, SLC6A17, SLC6A8, SLC71A1, SLC7A14, SLC7A6, SLC9A2, SLC9A6, SLC9B2, SLC9D1, SLF2, SLFN12, SLFN5, SLITRK1, SLITRK3, SLITRK4, SLITRK5, SLK,
SLU7, SMAD3, SMAD6, SMAD7, SMAP1, SMARCA5, SMARCAD1, SMARCC1, SMC1A, SMC2, SMC5, SMC6, SMCHD1, SMG6, SMIM10L3, SMIM11, SMIM17, SMIM26, SMNDC1, SMOC2, SMPD1, SMURF1, SMYD5, SNAI1, SNAI2,
SNAP91, SNAPC1, SNAPC5, SNPH, SNRPC, SNTB2, SNTG1, SNX19, SNX27, SNX4, SNX6, SNX7, SOAT1, SOBP, SOD1, SORBS2, SORCS1, SORL1, SOS1, SOS2, SOSTDC1, SOX2, SOX3, SOX5, SP100,
SPAG9, SPART, SPATA2, SPATA20, SPATA24, SPATA7, SPATS2, SPATS2L, SPCS3, SPECC1, SPECC1L, SPECC1L-ADORA2A, SPEF2, SPG7, SPIDR, SPIN4, SPOCK1, SPOPL, SPPL2A, SPRED1, SPRED2, SPRING1, SPRTN, SPRY2, SPRY4,
SPRYD7, SPTAN1, SPTBN1, SPTBN4, SPTLC1, SPTY2D1, SQLE, SRBD1, SRCIN1, SREK1, SRGAP1, SRGAP3, SRL, SRP72, SRPK1, SRPK2, SRPX2, SRR, SRRM1, SRRM2, SRSF1, SRSF11, SRSF2, SRXN1, SS18,
SS18L1, SSBP2, SSBP3, SSH1, SSR2, ST13, ST18, ST20-MTHFS, ST3GAL1, ST3GAL2, ST3GAL5, ST6GALNAC5, ST8SIA3, ST8SIA4, STAB1, STAG1, STARD13, STC1, STEAP1, STIM1, STIM2, STK38L, STK39, STK40, STON2,
STRAP, STRBP, STRN, STT3B, STUM, STX7, STXBP5, STXBP5L, SUB1, SUCLG2, SUDS3, SUGT1, SULF1, SULF2, SUPT16H, SUPT3H, SUPT6H, SURF4, SURF6, SUSD1, SUSD3, SUZ12, SV2B, SVEP1, SWAP70,
SYDE1, SYDE2, SYN2, SYN3, SYNDIG1, SYNE2, SYNE3, SYNE4, SYNRG, SYP, SYT11, SYT16, SYT2, SYTL5, SZT2, TAC1, TACC1, TACC3, TADA2A, TAF2, TAF9B, TAFA1, TAFA2, TAMALIN, TAP2,
TARS1, TAS2R46, TBC1D10B, TBC1D12, TBC1D14, TBC1D2, TBC1D23, TBC1D2B, TBC1D30, TBC1D4, TBC1D8B, TBC1D9, TBCD, TBCE, TBCK, TBK1, TBP, TBPL1, TCAIM, TCEA1, TCEAL4, TCEAL7, TCERG1, TCP1, TCP11L2,
TCTN2, TCTN3, TDG, TDRD1, TDRD6, TEAD1, TEC, TENM1, TENM2, TENM3, TENM4, TENT5C, TES, TET3, TF, TFB2M, TFPI, TFRC, TGFA, TGFBR2, TGM2, TGOLN2, THAP12, THEMIS, THOC1,
THOC2, TIGD2, TIMM10B, TIMM23, TIMM50, TIMP2, TLCD4, TLCD5, TLE1, TLE3, TLE4, TLK2, TLN2, TLR2, TLR4, TM2D2, TM2D3, TM9SF2, TM9SF3, TMC7, TMC8, TMCC3, TMED4, TMED5, TMED8,
TMEFF1, TMEM121B, TMEM127, TMEM131, TMEM131L, TMEM132A, TMEM143, TMEM144, TMEM168, TMEM170B, TMEM179B, TMEM181, TMEM185B, TMEM237, TMEM248, TMEM255A, TMEM268, TMEM33, TMEM59, TMEM59L, TMEM60, TMEM87B, TMOD1, TMOD2, TMOD3,
TMPRSS7, TMT1A, TMTC1, TMTC2, TMX2-CTNND1, TMX4, TNFAIP6, TNFRSF10B, TNFRSF21, TNIP1, TNKS2, TNPO3, TNR, TNS1, TOB2, TOM1, TOP1, TOP2A, TOR1AIP2, TOX, TOX3, TP53BP1, TP53INP2, TPGS2, TPM4,
TPMT, TPP1, TPP2, TPPP, TPR, TPST1, TPX2, TRA2B, TRAF6, TRAK2, TRAPPC10, TRAPPC11, TRAPPC8, TRHDE, TRIM2, TRIM22, TRIM24, TRIM33, TRIM38, TRIM39, TRIM39-RPP21, TRIM44, TRIM46, TRIM9, TRIP12,
TRMT11, TRMT6, TRMT61A, TRNP1, TRO, TRPC1, TRPC4, TRPC5, TRPC7, TRPM7, TRPS1, TRPV2, TRPV4, TRRAP, TSC22D1, TSEN34, TSHZ1, TSHZ2, TSKU, TSPAN1, TSPAN12, TSPAN7, TSPAN9, TSPYL1, TSTD2,
TTBK2, TTC1, TTC19, TTC3, TTC8, TTI1, TTLL11, TTLL4, TTLL7, TTN, TTPAL, TUBA1B, TUBE1, TUG1, TUT7, TVP23B, TXLNG, TXNDC11, TXNDC15, TXNDC9, TXNL1, TXNRD1, TXNRD3, TYW3, U2SURP,
UBA2, UBAP2, UBASH3B, UBE2A, UBE2E1, UBE2E2, UBE2G1, UBE2M, UBE2Q2, UBE2QL1, UBE2V1, UBE2V2, UBE3A, UBE3C, UBE4A, UBE4B, UBL3, UBLCP1, UBN1, UBN2, UBQLN1, UBR2, UBR3, UBR4, UBXN7,
UCHL3, UCHL5, UEVLD, UFD1, UGGT1, UHRF2, ULK1, UNC13A, UNC13B, UNC45A, UNC5D, UNKL, UPF2, UQCRB, UQCRC2, URB1, USF2, USF3, USO1, USP1, USP11, USP12, USP14, USP15, USP24,
USP25, USP3, USP31, USP34, USP35, USP42, USP46, USP47, USP49, USP51, USP6NL, USP7, USP8, USPL1, UTP14C, UTP25, UTRN, UTY, VAMP2, VANGL2, VAPB, VARS1, VAT1, VAV2, VCAN,
VCP, VCPIP1, VDAC2, VDAC3, VEGFA, VEGFC, VEZF1, VIRMA, VKORC1L1, VMAC, VMP1, VPS13A, VPS13B, VPS13C, VPS13D, VPS16, VPS33A, VPS33B, VPS36, VPS39, VPS41, VPS4A, VPS53, VPS54, VRK2,
VSIG10, VSIG10L, VSTM2B, VSTM4, VWA1, VWA5B2, VWF, WAC, WAPL, WASF2, WASF3, WASHC5, WBP4, WDFY2, WDR1, WDR11, WDR17, WDR19, WDR26, WDR35, WDR4, WDR43, WDR44, WDR45, WDR47,
WDR48, WDR49, WDR59, WDR6, WEE1, WNK3, WNT3, WNT5A, WSB1, WTIP, WWC1, WWC2, WWC3, WWP1, XIRP2, XPO1, XPOT, XPR1, XRCC1, XRCC6, XRN1, XTBD1, YAF2, YAP1, YBX3,
YEATS2, YEATS4, YIF1A, YIPF1, YIPF4, YIPF6, YME1L1, YPEL5, YTHDF2, YWHAE, YWHAQ, YWHAZ, ZBTB16, ZBTB18, ZBTB26, ZBTB33, ZBTB39, ZBTB4, ZBTB43, ZBTB44, ZC2HC1A, ZC3H11A, ZC3H14, ZC3H18, ZC3H6,
ZC3H7A, ZC3H7B, ZCCHC2, ZCCHC24, ZDBF2, ZDHHC17, ZDHHC18, ZDHHC2, ZDHHC20, ZDHHC23, ZDHHC5, ZDHHC9, ZER1, ZFAND5, ZFHX3, ZFHX4, ZFP1, ZFP36L2, ZFP91-CNTF, ZFYVE1, ZFYVE9, ZGRF1, ZHX2, ZKSCAN3, ZKSCAN5,
ZKSCAN8, ZMAT2, ZMAT4, ZMIZ1, ZMYM2, ZMYM4, ZMYM6, ZMYND11, ZMYND19, ZNF10, ZNF100, ZNF132, ZNF142, ZNF146, ZNF16, ZNF160, ZNF17, ZNF174, ZNF182, ZNF189, ZNF211, ZNF219, ZNF22, ZNF224, ZNF230,
ZNF256, ZNF26, ZNF264, ZNF268, ZNF277, ZNF280D, ZNF281, ZNF287, ZNF304, ZNF326, ZNF331, ZNF35, ZNF382, ZNF385D, ZNF396, ZNF41, ZNF419, ZNF423, ZNF436, ZNF445, ZNF451, ZNF469, ZNF507, ZNF510, ZNF512B,
ZNF516, ZNF530, ZNF567, ZNF585B, ZNF587, ZNF594, ZNF609, ZNF611, ZNF615, ZNF616, ZNF619, ZNF623, ZNF639, ZNF652, ZNF654, ZNF66, ZNF664, ZNF667, ZNF684, ZNF713, ZNF721, ZNF738, ZNF740, ZNF75A, ZNF770,
ZNF786, ZNF791, ZNF792, ZNF799, ZNF8, ZNF804A, ZNF805, ZNF808, ZNF813, ZNF816, ZNF845, ZNF891, ZNHIT6, ZNRF1, ZPR1, ZRANB1, ZRANB2, ZSCAN25, ZSCAN29, ZSWIM6, ZSWIM7, ZSWIM8, ZW10, ZYG11B

Targets supported by HITS-CLIP, Luciferase Reporter Assay (2):
KAT2B, TSC1

Targets supported by HITS-CLIP, Luciferase Reporter Assay, PAR-CLIP, qCLASH (1):
MDM2

Targets supported by HITS-CLIP, PAR-CLIP (944):
EPB41L4B, CLCN3, ZNF107, PANK3, PLAC8, NUP58, NUP43, RXRB, TASOR2, CHST9, EP300, MYLIP, FRS2, INO80D, SIPA1L1, ATP5PB, PTGFRN, CCDC186, TXNIP, TMEM184B, PIP4K2B, AGAP1, ADCY3, TEX2, PPP2CA,
SLC4A8, AFF4, AKAP12, SLC7A2, RYBP, BLTP1, STOML2, USP28, DEK, MRPS25, PLEKHM3, PREPL, SCAI, DENND1B, CELSR3, NOP9, FBXO30, CD2AP, MTF1, TMEM267, GLYR1, ADRB1, GEMIN2, QKI, FBXL4,
TENT4B, EED, NRAS, RALA, RORA, OTUD3, FBN2, PIM1, TESK1, USP9Y, ZIC5, VANGL1, GINM1, MAPK8, IVNS1ABP, GTF2A1, ATF2, HOOK3, ZSCAN26, SMAD5, C6orf62, ATOSB, PKDCC, TMEM25, DOCK9,
ENSG00000270299, BIRC3, SLC38A1, PURA, IRS2, KIF13A, MAN2A1, ZNF92, TMEM9B, SNX18, LRCH3, ST6GAL2, APC, EFR3A, SNX10, DIRAS3, TAF5L, FOXN2, MAPK1IP1L, COPS2, NFIB, FNDC3B, COPG2, NEFL, CCDC88C,
CNOT1, SLC39A6, KLF12, CERK, UBR1, KLHL42, BCAT2, TRIB1, EID2B, COL12A1, IL2RB, ACBD3, CSNK1A1, SYAP1, ARK2N, TSPYL4, BRD2, PLEKHG3, WASL, ZFYVE21, PUS7L, MTF2, C4orf46, ZNF121, RBM25,
PHTF2, THBS1, SF3B3, LMBR1, RNF166, BIRC6, ZNF385A, IGF2R, PCSK5, FZR1, TCFL5, APP, RREB1, RNF130, CDK6, DYNC2LI1, MMD, ADD1, VMA21, FIGNL1, BCL11B, KDM4A, NUDT12, GADD45A, NECAP1,
CKAP5, SLC20A1, FOSL2, PTPRJ, PPP1R15B, BRAF, CCSER2, MED13, NIPBL, RINT1, RPS6KA5, REV3L, PCGF6, KLF2, PIAS1, NFAT5, ZFYVE16, SNN, AGPS, FHIP2A, NEFH, CXXC5, CDV3, CTSZ, ZNF449,
PDS5B, PRPF40A, PMEPA1, STMN1, ARMC1, TRIM32, RAB8B, ANXA7, CRCP, CHMP7, ITGA8, H2BC9, PTAR1, SMURF2, MMADHC, RNF103, CANX, PDCD6IP, RASSF3, SYNCRIP, ZNF184, MFHAS1, JADE1, S100A2, KMT2C,
CENPF, GHR, ANKRD50, STX16, PAIP1, MARCHF9, LDHA, USP33, YLPM1, IKZF2, CCT8, CALM2, TTC28, FNIP2, HIC2, YIPF5, SLC71A2, FAIM, TECPR2, ADGRF5, MARK1, ABHD13, RP2, PPM1D, LNPEP,
CD55, NEO1, ITPR1, CEP20, PTPN14, EPC1, BAZ2A, PPP6C, PAPOLA, MORC3, RAB23, NDUFS4, DMXL1, CREBBP, PRUNE1, CNOT6, KMT2A, SPEN, HIVEP1, CTNND1, KLHL11, IL6ST, MYNN, ARHGAP11A, TSC22D2,
SLC25A32, SLC35F5, LRRCC1, KMT5B, NOP58, CHD7, PIKFYVE, PAWR, MARS1, TMEM87A, ADNP2, FOXN3, SLC24A3, SON, HP1BP3, MYO19, SESN3, ITGA6, LTA4H, RBM27, KBTBD8, PER2, UBAP1, LRP2, EZH1,
CHERP, ZNF711, URB2, UBE2Z, TMPRSS13, GALNT7, IDH1, DSTYK, ARIH1, TUBGCP3, BCLAF1, ITGAV, NOL4L, ENSG00000263020, MOAP1, GNAI3, NUFIP2, SUN1, SLC6A9, MYO1B, S100A10, SLX4, NUP205, TATDN1, CDK17,
TNRC6C, DPY19L4, ANP32A, SPIN1, DHRS7, CAMTA1, HYCC2, AGO4, MAP3K13, NAA15, MRTFB, FHL2, ZBTB11, SDC3, BAZ1B, MYH9, AFF1, KDM5B, MTMR4, ZMAT3, STARD3NL, SLC11A2, UBE2W, AKAP13, KIF2A,
FBXW7, CTNNB1, WNT2, IFI30, BCL11A, PGAM1, RNF139, CEP152, ZBTB34, NUDT9, ASPH, MTCH2, COL19A1, CNOT6L, CREB3L2, SERTAD3, SUCLA2, PAPSS2, PTDSS1, TMEM242, NSD1, NAA50, ZNF606, SLC30A7, KDM1A,
NCOA6, USP9X, ZNRF2, SMARCD1, MAL2, SLC25A46, ATP2C1, SPAG5, REXO1, ESRRG, PTPN9, CDC27, METAP1, CCNG1, MMGT1, CCT2, LATS2, RPRD2, SRCAP, ATXN1, PHLPP2, KIDINS220, GATAD2B, UGP2, TIMP3,
RAD21, FEM1C, EHBP1, PCDH18, SMAD4, MTMR9, ANKIB1, AGO3, HACD3, RFX7, UBE2K, UBR5, CHP1, TTC13, SMG1, GLE1, BABAM2, ITM2A, SDAD1, SIAE, GOLGB1, SART3, LCLAT1, ZNF780A, NPTX1,
EIF1, DICER1, DNAJC30, TGFBR1, KIF5B, EDEM3, TRAM2, PDZD8, PGRMC2, BSDC1, ARIH2, FAM135A, STX17, ZNF532, TET2, TANC2, SLC1A2, POU2F1, PPIP5K2, POLK, TMEM101, TMTC4, GAN, ATP2B4, STRN3,
DNAJB9, VLDLR, IFIT2, NSF, LURAP1L, FBXL20, FBXO11, SSH2, CPEB3, ASXL2, TRIM36, TRAF3, TBCEL, SCN8A, MYB, CFAP263, GATAD1, ZNF84, RRP15, SNX13, PFAS, BICRAL, C2CD2, SKIL, RBCK1,
CLOCK, PALM2AKAP2, MDN1, DSC2, AASDHPPT, BNC2, KIF1C, RPL22L1, RFX1, PDHB, SOX4, MIER3, NFATC1, ZFPL1, ZMYM5, TMEM245, RCOR3, HOMER1, SF3B1, DDX3Y, TMEM50A, ABI1, CDK16, RIC1, DYRK2,
HDAC2, PLPP1, USP38, CRISPLD1, DIDO1, INSIG1, RARS1, NCOA2, FADS2, ATP6V1B2, CACYBP, C11orf24, VEZT, DYNC1H1, STYX, MTPN, MED19, CDC42BPB, DNAJB12, PRDM15, RICTOR, MEAF6, CSE1L, TIA1, GFPT1,
FGF2, DKK3, VPS50, STIP1, JUN, MAP4K5, PIP5K1C, TUBB, RAP2A, ERGIC2, MED31, RGS3, TMCC1, PIGW, AGGF1, B3GALT2, LGR4, TRIP13, MCL1, DROSHA, TRIM56, PSIP1, NFYB, CALM1, RYR2,
PAFAH1B1, PSMD14, RCHY1, SCAMP1, ABCF2, ANAPC13, SLC19A2, PCMTD1, CHURC1, TBC1D9B, SMAD2, NCKAP1, FAF1, MFF, API5, SLC10A7, NEK7, GABPB1, ALDH5A1, RO60, TRAPPC13, PSMD5, ZBTB1, ZHX1, DKK1,
NUCKS1, CCT6A, TEF, SQSTM1, ZNF140, HNRNPA2B1, ARFGEF2, WNK1, ELMOD2, SMIM14, ITSN2, MYO5A, LCOR, YWHAH, CSNK2A1, AP1AR, ZC3H13, LHFPL2, ZNF267, CCND2, USP45, ARF1, MAN1A1, RLF, CHM,
POLR3E, LARP4, PLEKHA2, SRPRA, HNRNPR, ADM, TULP4, PAXIP1, UBE2D1, CITED2, PNISR, WWP2, SOX11, B4GALT6, XRN2, HSPD1, KCNC3, C21orf91, CIZ1, FOXJ3, PSMC3, DCAF6, C19orf12, ARPC2, SLC7A11,
CNP, PSMB1, TGIF1, BUB3, SIK2, VCPKMT, PTGER4, HOXC8, SCAMP5, FOXA1, BBX, DLST, HYPK, ZNF207, ZZZ3, DYRK1A, RAD54B, RSBN1, MRPS21, RBFOX2, ATF7IP, CHCHD10, HIPK3, TBL1XR1, GOLGA3,
DDX6, BAK1, PTBP2, CPS1, SEPTIN2, KBTBD2, TAF15, GPBP1L1, ADSS1, CHRNG, NR3C1, ENTPD4, MORC2, SETX, TWF1, DENND4B, PPP1R8, TTC9, SOCS5, CDC42EP2, CREM, PUM2, ZKSCAN1, WRNIP1, COX20,
LRRC58, H2AC12, RGL1, GOLGA8A, BICD2, GUCY1A1, TNRC6B, EPRS1, GNPAT, ARPP19, UBAP2L, RHOT1, CNST, ZEB2, PHLDA1, DSCC1, ITM2B, ATP6V1C1, TRAK1, RBBP6, SP1, EVI5, ZNF644, SIX4, FBN1,
PPP1R37, TMEM18, CSNK1G3, CD46, ZFC3H1, SPOCK2, CCAR1, PSMC3IP, HSPA4, CELF1, JKAMP, HIPK1, G3BP2, VASH2, ZNF148, PRRC2A, GPI, NR2F1, SYNJ1, CXCL5, RECQL5, RBM10, LDLR, UVRAG, HCN2,
ARFGEF1, STAM2, PAX9, RNF141, GTF3C4, LPP, DDIT4, VTI1B, HEATR1, UBXN1, RPL37, PIK3AP1, SMG7, LIN54, ZBTB37, SETD2, SGMS2, ANKRD13A, MBTD1, TACC2, DOCK7, SDHB, BTG1, TOB1, TAGAP,
KIF3B, CRKL, MEF2D, PYGO2, NDUFB4, LAPTM4A, DENND6A, AGO2, YWHAB, ADAR, EIF4G2, LMNB1, ZNF460, PCNX1, GOLGA4, ZFP91, MBNL1, PCF11, YWHAG, UFM1, PWP1, RBM47, PANX1, TOR1B, HAPSTR1,
RPN1, ZNF354B, TET1, SLC9A7, PDE4D, USP21, KAT7, PEG10, RCOR1, AARS1, TRIO, GLG1, PDIA4, TNKS, TAOK1, EIF5, DBN1, KIAA0232, VPS4B, SBNO1, SEC23A, NRXN3, NAB1, SOCS6, XIAP,
BAG4, PWWP2A, FYN, SLC25A16, TOPBP1, IMP4, LATS1, MCMBP, IPO7, KCNAB2, NOM1, CDK5R1, CASK, BLTP3B, SPMIP1, CBX6, GPD2, AURKA, ARRDC4, CPEB4, FHIP1B, SRSF3, MED13L, RBAK, SUGP2,
KDSR, DDX5, WDFY3, GLIPR1, PCGF3, BRWD1, STK38, RPF2, SYT1, SCRN1, LCP1, BLTP3A, PCNX3, MICU1, ACTR1A, STK4, ACACA, GLCCI1, GID4, CCDC71L, MTHFD2, CEP55, ZBTB20, TBC1D25, ARL5B,
DNAJC27, CCDC47, CHTF8, FER, FPGT-TNNI3K, CBX4, REL, TOMM20, GSTP1, ZNF827, DNAL1, LGALS3BP, ZC3H8, CD4, PSMA4, DSG2, SMARCA1, DAG1, PPP1R12A, SGK3, S100A14, KLHL15, DUSP10, AKAP10, PTCH1,
LAMP2, YY1, ASH1L, IPO5, ARID1B, G2E3, ZCCHC14, IPO8, TYW5, ME1, P3H3, SLC30A1, YTHDF3, KLHDC10, RBM14, CEP97, PTPN11, IFNAR2, OSBPL8, PIP4K2A, PPP4R2, ZNF134, TMF1, SIRT1, NFATC2IP,
ZNF462, DCAF8, GNS, ANTXR1, GSK3B, FMN2, HGF, ZNF106, CPSF3, HSPA8, NCOA3, ARL8B, JADE2, PRPF8, TP53INP1, ZNF253, SETD5, SF1, PPIB, MAP2K4, CDC73, PTBP3, DCC, PCYT1B, TMEM50B,
SLC38A2, JMY, DCP2, NIBAN1, POLH, GRSF1, SUCO, SNRPE, CCT3, TENT4A, FZD6, SLC4A7, ADNP, PDPR, ACTB, SLC7A1, RHPN2, E2F3, FKBP1A, KIF20A, GIGYF1, TMED10, TPCN1, STAM, DCAF7,
PTPRK, CDC16, HERPUD2, ERO1A, SYNE1, GOLGA1, ELOA, STEAP4, SLC25A36, TGFB2, SH3PXD2A, QTMAN, EIF3L, MAP7D2, NOAZFP, CYRIB, RPSA, PEAK1, VIM

Targets supported by HITS-CLIP, PAR-CLIP, qCLASH (40):
ACOX1, ARRDC3, ATP2A2, ATRX, BCL2L11, BMAL2, BTG2, CIC, CNEP1R1, CNIH1, COG3, CPEB2, DDI2, DUSP5, EDEM1, EXOC5, FAM120A, FMR1, FNIP1, H3-5, HIPK2, HSPH1, LMBR1L, LRCH1, MAP1B,
MIA3, NDUFA5, PHTF1, PITPNA, PPP1R12C, PRKCE, SELENOT, SIK1, SLC25A3, SLC9A1, SPRYD4, TPT1, TRIP11, UBXN4, UGCG

Targets supported by HITS-CLIP, qCLASH (18):
ZBED6, INTS4, IREB2, NFIA, HECTD1, ELL2, DENND11, ZNF680, HMGA2, ZNF431, IGFBP3, VPS35, TJP1, ARL4C, TMEM167A, SLC15A2, PRKAG2, GDF11

Targets supported by PAR-CLIP (468):
STX4, SLC35F2, DSC3, GRK4, DBT, BEND3, NOL7, GTF3A, PLPP3, RUNX1, TBCC, DBNL, TMEM222, ST14, ALMS1, SRSF6, CLSPN, PRIM2, RFX5, FAM13A, OSGIN2, CELF2, ATF1, RIMKLB, ATMIN,
DPP8, TMEM70, SAR1B, MTCH1, ATXN3, TRIM71, PEBP1, MAPRE2, TRIM5, NUMA1, SFPQ, TRIM23, ABHD18, ZC3H12C, PCTP, MATCAP2, TIAM2, TAB2, CDC37, TMEM62, NOMO3, NHLRC3, RLIG1, ZNF24, BUB1B,
ALDH18A1, TUBA4B, PANK4, CLN8, FAM110C, P2RY10, ZFTA, SMARCC2, U2AF2, EFR3B, HMX3, BCAT1, CRAMP1, SEMA3F, PSMB3, TOPORS, CXXC4, TRIM25, SLFN11, OTUD7B, UBIAD1, DTL, ELMO1, BMPR1A, EFCAB14,
ZNF641, PFN2, ARMCX2, KIFBP, TENT5A, NOLC1, TLR3, JMJD1C, IL6, TANC1, EIF2B1, COPB1, TEX30, PTPN22, SMG8, AKAP1, CD69, COPG1, USP22, SP2, BNIP3, NAA16, NAPG, FURIN, STK35,
ZNF772, RAG1, CBR4, CUL2, DESI1, SETD7, ECT2, MDFIC, RNF38, SAMD4B, TNFRSF13B, EDIL3, ING2, SMPDL3A, GOLGA8B, ACTN4, ATG5, HAS2, PIK3C2A, ITGA3, HAPLN1, SP3, TRPM8, MAPK6, APEX1,
ZNF214, TTC31, POLL, MRE11, ARF4, NAGA, NHSL1, PDCD4, CEP85L, PARP9, CYLD, DPPA4, CHRNA10, PSPH, KLF16, TCP11L1, SLC39A7, SAMTOR, SLC39A8, CD226, SERTAD2, IQSEC1, PDP2, TLN1, CCNG2,
ABHD17B, NR2C2, BTNL9, THUMPD1, ZNF730, FUBP3, HAND1, TSPAN18, TRA2A, HNRNPU, MEGF8, RAB14, ARHGEF4, ZNF800, SNRK, ING3, STAU1, APPL1, GBP2, MGLL, NCOA4, NUCLEOLIN, ZNF292, SMU1, TRIM65,
DPY30, PKP1, PHF19, REST, PITX1, PLEKHA8, CITED4, SHISA6, KPNA2, SEC13, GABRG3, GALNT2, MTIF2, TSLIG3A, KIF18B, HNF4G, SRSF10, LEMD3, NUP62, HDIP1, PAPPA, DUSP12, PARN, SKP1, PCMT1,
ZDHHC21, GAA, CPSF2, WDR33, TMEM184C, LRRC47, RPL27, TLR10, MORF4L1, ICE1, MIER1, LSM14A, ELK4, LBH, MBTPS2, KCNC4, CTBP2, GPKOW, PTP4A2, RBM26, DUS2, UBTF, ASCC3, ZNF793, SERINC5,
XYLT2, PMP22, KIRREL1, QSOX2, USP13, STOM, PPM1B, PRKAR1A, AKIRIN1, ASB9, SATB2, ATOSA, KDM7A, PUS3, EIF2AK2, CDC42EP3, PLCB3, SMIM10, UBE2D3, EMC4, H3-3B, ZSCAN12, ARL2, BTBD2, RAB3D,
NREP, HM13, YOD1, BRMS1L, GOSR1, CLDN11, ATXN1L, UBA52, SPINT2, ATP13A3, MAP4K3, GPATCH2, TCF4, ATP1B1, PDXDC1, CD276, CERS6, CCN1, YTHDC1, MRPL44, AZIN1, SHISA5, AKT3, SNX12, NLK,
RACGAP1, NFS1, RPS3, ZMYM1, PBX3, FARP2, UBA3, B3GNT2, GALNTL6, NUDCD1, CKAP2L, ZNF483, YAE1, RBM4, AIDA, METTL13, IQCE, NGRN, RPL15, APLP2, SHCBP1, PTMA, EIF3M, PTBP1, VGLL4,
HIVEP2, EEA1, MAP2K7, VPS26C, EPG5, SRP19, MED7, TMPO, INHBE, PPT2, CLTA, EIF3I, RNF216, GPR15, RIT1, DUSP19, C2orf69, PMM2, HES2, PICALM, STX11, YRDC, LRRC1, DAPK1, CUX1,
CCNY, NAV2, LIN28A, FHL3, ZNF823, FXR1, KLHL14, GCM1, HSH2D, GBP1, EIF6, IQGAP2, RAE1, METAP2, RRM2B, NRBP1, SZRD1, SAMD9L, TXLNA, IL7, SEMA3A, HNRNPUL1, SRF, MIDEAS, UQCRC1,
MCPH1, H1-2, SMARCA4, ZFYVE26, ERCC3, CCND1, CD274, BPNT2, PTCD2, CLINT1, MANF, NT5C3B, B2M, DNA2, ACVR2B, CLDND1, SLCO6A1, ZFAT, TMA16, MCOLN2, FAM111A, ATP5F1A, ECD, FAM120AOS, LIMA1,
XPO5, RABEP1, DDX3X, DDX17, ACLY, SLC25A38, CTTN, ZFAND6, PLCL2, NSRP1, CRBN, FBXO32, RRN3, TUBGCP4, CHMP2A, EPDR1, ASPM, SASH1, CNNM3, NDUFC2, CFAP251, KCNAB1, AGL, EIF4A2, HOXC11,
TIPARP, DFFA, RNF223, ANXA11, ZNF551, HACD4, PLEKHF2, PPCS, PHF13, BTBD9, RAB11FIP1, SLC12A5, ARHGAP12, BEND4, SACS, ZFP28, TAF1, MYO9B, TNRC6A, ZNF257, MPP7, RPP30, KMT2D, CNOT4, ASB15,
LGALS1, PRSS23, RNF114, ZBTB7B, UBE2F, STAG2, SYTL2, BACH1, SEL1L2, TMEM41A, VAT1L, CDC40, FCMR, CTDSP1, MTFMT, CTSC, NCK2, TPD52, PPIF, RFC3, TGFBRAP1, MAP3K15, PLEKHB2, UST, UCK2,
HTATIP2, CAPNS1, EXT1, WNT9A, SRP9, CACNA2D4, KCTD2, MSL1, SLC39A10, GPATCH8, PBLD, SSX2IP, TMEM63B, MKNK2, CTNNA1, ALAD, TMEM63A, MED21

Targets supported by PAR-CLIP, qCLASH (5):
WBP2, HOXA13, CRIM1, HNF1B, ADAMTS3

Targets supported by qCLASH (16):
TCF7L2 PPP2R1B PPM1G EREG GOLGA8J ISCA1 AMOTL2 ZNF43 LAMA3 MRPS11 CNN2 SP4 ITGB3 MMP15 EEF1A1 PDGFA

microRNA: hsa-miR-32-5p
